Organism: Homo sapiens
Source: Harmonizome dataset CTD Gene-Disease Associations
Set type: disease
Association: gene-disease associations by manual literature curation
Measurement: association by literature curation

Genes (113):
HCAR2, ALDH2, OXT, PTGS1, VIP, TNF, BAX, IL1B, MAPK1, BCL2, CASP3, MAPK3, AKT1, CYP3A4, IL6, REN, HMOX1, VCAM1, NFKBIA, AGT, FOS, RELA, GSK3B, PTGS2, NOS2,
TGFB1, EDN1, VEGFA, ICAM1, JUN, NOS3, CASP8, ABCB11, TP53, CDKN1A, CAT, BCL2L1, CCL2, SOD2, CASP7, PARP1, EGFR, IL4, PPARG, CDK2, NFKB1, ABCC1, ABCB1, SLC22A2, CYP2E1,
SLC22A3, TNFSF10, CASP9, EGF, GCLC, ABCC4, CYP2C8, AVP, GSTP1, CCND1, CYP2C9, LEP, H2AX, NPPB, NPPA, CLU, MMP9, ALDH1A1, PMP22, IKBKB, TAC1, RB1, HSF1, CXCL8, UGT1A3,
SOD1, FAS, CEBPA, FDFT1, ITGA2, LDLR, PPARA, SELP, CTNNB1, MMP2, SPP1, EPHX2, CYBA, MAPK8, FGF2, GADD45A, CDKN1B, CYP1A1, MDM2, ABCC2, EDNRB, INSIG1, AKT2, MYC, AKR1B1,
ARRB1, AGTR1, PHGDH, E2F1, LCN2, NR1I2, EGR1, STAT3, IL12B, TNFRSF10B, HNMT, MPO, GFAP

Set: Flushing
Link: http://ctdbase.org/detail.go?type=disease&acc=MESH:D005483
